Organism: Drosophila melanogaster
Source: FlyEnrichr library GO Biological Process 2018
Set type: genes annotated to a Gene Ontology biological process

Genes (14):
- APC4 (Anaphase Promoting Complex subunit 4)
- Cdc27 (Cell division cycle 27)
- CG8188 (uncharacterized protein)
- Cks30A (Cyclin-dependent kinase subunit 30A)
- cort (cortex)
- eff (effete)
- fzr (fizzy-related)
- fzr2 (fizzy-related 2)
- fzy (fizzy)
- ida (imaginal discs arrested)
- lmgA (lemming A)
- mr (morula)
- shtd (shattered)
- vih (vihar)

Gene list: anaphase-promoting complex-dependent catabolic process (GO:0031145)
